# TET3 (tet methylcytosine dioxygenase 3)

Organism: Homo sapiens
Source: ChEA3 tissue library, innate immunity
Content: genes co-expressed with the factor in samples of this tissue

Co-expressed genes (300):
SON EP300 BPTF SCAF8 ASH1L KANSL1 PUM1 CHD2 CREBBP PCF11 GLYR1 EIF3A TNRC6A SLMAP GATAD2B POLR2A UBR5 BEND3P3 MYSM1 LMTK2 AFF4 LATS1 INTS2 STAG1 ATXN2
RCOR3 HELZ PDPK1 CREBRF SBNO1 YTHDC1 ELOVL4 TNXB ARID1A UBXN7 LRRC37B SMG1 KLHL24 MEX3C ZBTB11 ZNF721 KMT2C PHF20L1 KRTAP5-1 CHD1 ALS2 YTHDF3 OTUD3 RNMT ATG14
ZNF644 FNIP1 SFPQ KMT2A KLHL15 MED1 RMND5A ATF7IP CEP162 NPY1R DDX3X SIRT1 DNAH10 KAT6A DYRK1A PPM1D USP34 NAA16 CUL3 NUTM2F HMGB1P20 RBM33 FAM193A SOCS5 GOLGA6A
TAF4 ERCC6L2 PUM2 NAALAD2 ANKRD31 PPP4R3A RP11-35N6.6 LVRN KIDINS220 TSC1 ARHGAP12 MRPS31P2 GPATCH8 TRIM75 RP11-104H15.12 ANKRD17 FUBP1 SPPL3 SLTM AC006486.9 C1orf116 PTP4A2P1 WAC PRRC2C SPEN
FBXW7 SETD2 MBTD1 FNDC7 RP11-2C24.5 IRS2 HSD11B2 TNRC6C ZNF322 HNRNPH1 HNRNPH3 KCTD8 CNOT6 PCDH19 WASHC2C ZC3H11A PHF8 CBL HRK KDM2A SLC25A31 POGZ ZNF609 GAGE10 RSRC2
BRD1 MRPS15P1 OOSP1 LRRC66 ASXL2 WASHC2A CFAP53 KRTAP5-2 PHF24 JMY UBAP2 HIPK1 TINCR BDP1 TNFRSF10D PHIP ANKRD11 UPF2 YY1 CPEB4 SLC6A15 PKN2 PIWIL2 IKZF5 ZNF621
NPIPB9 NIPBL TCERG1 CYP2U1 ILF3 SRRM1 CELF1 CAMSAP3 TRIP11 PARD6G ATXN1L TXLNG FAM168B ZRANB1 CDKL4 PPP1R12A CFAP210 GOLGA6B KIAA0753 TTC36 NSD1 ZNF207 FGF2 ARID4B ZMYM2
RGPD2 SREK1 PLK2 ESF1 MLLT10 HNRNPCP1 ZNF432 EIF4A2 NCOA6 BRD10 EPC2 NFAT5 TCF20 CFAP20 YTHDF1 NUCLEOLIN WNT11 CSPP1 SRCAP PAXBP1 MYH2 ATG2B HECTD4 WNK1 RPSAP44
SYNRG TNKS2 U2SURP KIF5B RSPH4A PRP4K RP11-175I6.1 C2orf66 SNAPC1 FUBP3 TRIM33 ZNF264 RRN3 DDX17 EP400 TRIM64EP ANKHD1 DDX39B ARL5AP3 DHX36 RNASEH1P1 METAP2 PCDHAC1 ZC3H18 RPS15AP36
SYNJ1 USP7 AGO3 RP11-231C14.4 DLX2 PPM1AP1 RAI2 MED13L BCLAF1 TAF1 KMT2E UBR1 EDA2R RCOR1 RBM24 POM121C TPTE2 YOD1 NPIPB3 TRAPPC8 INO80D MEX3B LCORL RP11-849F2.7 KHSRP
KDM3B OVGP1 HOOK1 SF3B1 TAOK1 YBX1P2 DIDO1 SPDYA EPC1 GNAQ RIOK3 EFNA3 RPSAP52 PRDM10 PKD1P6 KHDC4 SOCS7 ZNF106 CREB5 WDR19 RBM26 UBR3 USF3 CTD-2666L21.1 MATCAP2
RGPD8 TTBK2 SRSF10 ARFGEF1 LNP1 KMT5B BRD4 UBE4B POM121 TUFT1 SNRNP200 DNAJA1 RALGAPB TRA2A MKRN3 RP11-428P16.2 HSFY3P ZMYM4 EIF5 SETD1A CHD6 PAPOLA ZDBF2 TGM4 ADNP2
